Organism: Homo sapiens
Source: Harmonizome dataset TISSUES Text-mining Tissue Protein Expression Evidence Scores
Set type: tissue
Association: protein-tissue associations from automated text-mining of biomedical literature
Measurement: association by text-mining

Genes (396):
TNF, TLR4, IL1B, NOS2, APOE, TLR2, IL6, IL1A, MYD88, SCARB1, ABCA1, MST1, PTGS2, SCARB2, MRC1, CD36, GUSB, IL10, CSF2, PLA2G1B, ACP3, ALB, LYZ, CCL2, LDLR,
LPA, NFKBIA, IFNA1, IL2, PLG, CSN1S1, CAT, IL4, SOD2, SCARF1, IRAK1, PON2, ALOX5, ABCG1, ARG1, TGFB1, ITGAM, CD86, FN1, CD4, LY96, APOB, CLEC7A, CARD17P, DECR1,
PTGS1, CSF1, TLR3, MGAT4C, TLR6, HMGB1, IFT122, MPO, NT5E, TLR9, CD40, LPL, JUN, LGALS3, FCGR1A, CALM3, CALM2, CALM1, CCL3, STAT1, PPARG, CTSD, PLA2G4A, APOA1, IRF8,
FTH1, IL12B, CCL5, ICAM1, IRF3, IRF1, FTL, THY1, MFGE8, HMOX1, SOAT1, IRAK4, AKT1, PON1, TLR1, MIF, MMP9, SPG7, MAF, SYK, CD68, F3, CTSB, IFNB1, TREM1,
AP3M2, AK5, CPM, DTWD2, CR1, CXCL10, MORN2, IL18, TF, IL3, PTGES, CD79A, TFRC, STAT6, STAT3, MAPK8, RDH11, TIMD4, CD80, LPO, GLRA1, CCL13, CSF1R, NFKBIB, RIPK2,
BTN2A2, MARCO, NBPF12, IL13, LTF, RGMA, C3, PLA2G15, REL, LAMP1, TSPO, PCLAF, FOS, ELANE, CXCL8, CXCL1, P2RX7, CCR5, SPIRE1, PTGER4, GABARAP, MMP10, IRF2, INS, MAPK3,
LCAT, VIP, SRC, PDPR, TNFRSF1A, NLRP3, TRAF6, PLTP, GPX1, FGR, CCR2, PLAU, ANXA5, RETNLB, JAK2, DNAH8, PPARA, PLA2G2A, LIPE, NOD2, G6PD, LBP, GPX5, A2M, CEL,
CD44, GLB1, SEH1L, GPX4, SIRPA, TRIAP1, CALCA, CD163, TMEM126A, AGER, TIRAP, CXCL2, BCKDHA, POMC, TBXAS1, CTSS, C1QA, LTB4R, C5AR1, NCEH1, RAB12, NPS, CLEC6A, SAA1, MC3R,
MARCHF3, CFI, HLA-B, CNR1, CNR2, EMP3, MAPK14, HSPD1, LAP3, TENT4A, FCGR3A, HSPA4, TMSB4X, RNASEH2A, FASLG, ACP2, PLA2G10, APOBEC1, PTGIR, LOX, TAC1, TLR5, ANXA1, HSPA12A, LTA,
CD40LG, CASP3, KEAP1, THNSL2, MMP12, CD69, HDAC11, PTAFR, IL23A, TRAIP, SAA2, ITGB2, OLR1, HCK, ITGAL, SOCS3, CEP120, GTPBP2, CSF3, NLRC4, ISOC1, ALOX15, GTPBP1, NR3C1, LITAF,
CD47, CETP, AKNA, APCS, CD276, PON3, LYN, PYHIN1, NR1H3, TYROBP, DYNLRB1, MAP2K3, LHCGR, ASAP1, TAB1, KAT5, IFNG, CCT4, TNFSF9, VIPR1, CLEC4E, ADCYAP1, CREB1, HSPA1A, CRP,
GALP, CTRL, MBP, CRIP1, COX7C, RAC3, RAC1, IRF7, CNPY3, GPAT3, SAMD8, SLPI, SIRPB1, CEBPB, ABCA7, EGR1, CAV2, PLA2G6, PANX1, SLC11A1, ACO1, IFNA2, SEMA4A, CD19, MMS19,
TGM1, PRL, IL17A, CCL4, ANGPTL4, PPBP, XBP1, OTULINL, PDXK, ITGA5, GC, ADA, GPR68, NPC1, SMPD2, BAX, CD93, SCN4B, TMEM176B, ACTB, CHN2, MAFB, LATS1, CD14, APEH,
JMJD6, UFM1, CERK, RIPK3, PI3, NOD1, TAB2, RAG2, MAN2B1, ERN1, FPR1, ANXA2, CD200, NSMAF, KNG1, ACTG1, NELFCD, PTPN3, CCR1, VLDLR, TLR7, NPR1, PTGDS, ASPG, NFKBID,
MGARP, FABP4, SYNJ2BP, HSPA12B, FCGR2B, GSR, HEBP1, TMPO, LEP, SCN3B, CROT, TANC2, ATF6, C1QB, CAMP, PPARGC1B, IL27, P2RX5, TYK2, DAGLB, ACE, TIMP1, LPAL2, RIC3, RPS7,
S100A9, HLA-E, DUOX2, PTX3, P2RY6, DUOX1, CCR8, RNPEP, PLA2G4C, P2RX4, CYBB, CORO1B, SFTPD, IL1RN, DAND5, GOT2, HAMP, ZFTRAF1, SGMS2, GUCY2C, BACH1

Set: peritoneal macrophage
Macrophage found in peritoneum and that can be obtained by lavage. (BRENDA Tissue and Enzyme Source Ontology, BTO_0001034)
